GO term: interleukin-6 receptor binding
Species: Bos taurus
Database: Gene Ontology annotations
Description: Binding to an interleukin-6 receptor.
Identifier: GO:0005138
Parent terms: is a cytokine receptor binding; is a growth factor receptor binding
Aspect: molecular function
Evidence codes: IEA electronic annotation

Genes annotated directly (2):
- IL6R (interleukin 6 receptor): contributes to, IEA
- IL6ST (interleukin 6 cytokine family signal transducer): contributes to, IEA

Genes annotated directly: enables, IEA (4):
- ADAM17 (ADAM metallopeptidase domain 17)
- CNTF (ciliary neurotrophic factor)
- IL6 (interleukin 6)
- PYCARD (PYD and CARD domain containing)
